Organism: Mus musculus
Source: miEAA, NPInter mature

microRNAs (10):
- mmu-miR-29c-3p
- mmu-miR-409-3p
- mmu-miR-542-3p
- mmu-miR-29b-3p
- mmu-miR-199b-3p
- mmu-miR-199a-3p
- mmu-miR-140-3p
- mmu-miR-29a-3p
- mmu-miR-876-3p
- mmu-miR-1982-3p

microRNA set: Vcl
